XRCC4 (X-ray repair cross complementing 4) (part 1 of 2)
Homo sapiens, TFLink, small- and large-scale evidence

Targets (4366):
AAAS, AAGAB, AAMP, AAR2, AARS2, AARSD1, AASDH, ABCA3, ABCB8, ABCC10, ABCD4, ABCE1, ABCF1, ABCF2, ABHD11, ABHD12B, ABHD13, ABHD14A, ABHD14A-ACY1, ABHD14B, ABHD17A, ABHD17B, ABHD3, ABHD5, ABHD6,
ABI3BP, ABITRAM, ABL2, ABLIM1, ABLIM3, ABT1, ACAD11, ACAD8, ACAD9, ACAP3, ACAT1, ACBD3, ACBD4, ACBD5, ACBD6, ACCS, ACD, ACE, ACO2, ACOT13, ACOT2, ACOT7, ACOX3, ACP1, ACP6,
ACSS2, ACTMAP, ACTR1A, ACTR6, ACVR1B, ACVR2A, ACYP1, ACYP2, ADAM11, ADAM15, ADAM9, ADAMTS3, ADAMTSL4, ADAP2, ADAR, ADAT1, ADAT2, ADAT3, ADCY9, ADD2, ADGRF1, ADGRF2P, ADGRF3, ADGRG6, ADGRL1,
ADIPOR1, ADK, ADM, ADNP, ADO, ADPGK, ADPRM, ADPRS, ADRM1, ADSL, ADSS2, AFF1, AFF4, AFG2A, AFTPH, AGA, AGBL5, AGFG2, AGGF1, AGK, AGPS, AHCY, AHCYL1, AHI1, AHSA1,
AHSA2P, AIDA, AIFM1, AIMP1, AIRIM, AJUBA, AK6, AKAP1, AKAP10, AKAP11, AKAP17A, AKAP3, AKR1D1, ALCAM, ALDH18A1, ALG1, ALG10B, ALG5, ALG9, ALKBH1, ALKBH2, ALKBH3, ALKBH6, ALKBH7, ALOX5,
ALOXE3, ALS2, AMZ2, ANAPC10, ANAPC2, ANAPC5, ANG, ANGEL1, ANGEL2, ANK2, ANKAR, ANKEF1, ANKHD1, ANKHD1-EIF4EBP3, ANKLE2, ANKRA2, ANKRD10, ANKRD11, ANKRD13A, ANKRD13C, ANKRD13C-DT, ANKRD13D, ANKRD17, ANKRD18A, ANKRD23,
ANKRD24, ANKRD28, ANKRD36B, ANKRD37, ANKRD39, ANKRD40, ANKRD46, ANKRD49, ANKRD54, ANKUB1, ANO1, ANO10, ANP32E, ANTKMT, ANXA2, ANXA4, AOPEP, AP1AR, AP1B1, AP1G1, AP1M1, AP2A1, AP2B1, AP3D1, AP3M1,
AP3S1, AP3S2, AP4B1, AP4E1, AP5Z1, APBA1, APBB2, APBB3, APC, APEH, APEX1, APH1A, API5, APIP, APMAP, APOBEC4, APPBP2, APRT, APTX, AQR, ARB2A, AREL1, ARF4, ARF5, ARF6,
ARFGAP2, ARFGAP3, ARFIP1, ARFIP2, ARFRP1, ARHGAP24, ARHGAP36, ARHGDIA, ARHGDIB, ARHGEF16, ARHGEF2, ARHGEF3, ARHGEF7, ARID1A, ARID1B, ARID2, ARID3A, ARID3B, ARID4B, ARIH2, ARK2N, ARL1, ARL13A, ARL13B, ARL16,
ARL3, ARL6IP6, ARMC1, ARMC5, ARMC7, ARMCX5, ARMH3, ARNT, ARPP19, ARRDC1, ARRDC2, ARSK, ASAH1, ASB7, ASCC3, ASXL1, ATAD2, ATAD3A, ATAD3B, ATAD5, ATF2, ATF6, ATF7-NPFF, ATG10, ATG101,
ATG12, ATG16L1, ATG16L2, ATG2A, ATG3, ATG4B, ATG5, ATG7, ATG9B, ATIC, ATL2, ATL3, ATN1, ATOX1, ATP11B, ATP13A1, ATP13A4, ATP1B3, ATP2A2, ATP2B1, ATP2B4, ATP5F1D, ATP5MC2, ATP5MJ, ATP6V0A2,
ATP6V0B, ATP6V1A, ATP6V1C1, ATP6V1G1, ATP6V1G2, ATP6V1G2-DDX39B, ATP9B, ATPAF2, ATPSCKMT, ATRIP, ATXN1L, ATXN2L, ATXN7L3, AUH, AUP1, AURKA, AURKAIP1, AURKB, AVPR2, B2M, B3GALNT2, B3GNT4, B4GALT5, B4GALT7, B4GAT1,
B9D1, BABAM1, BACH2, BAG3, BAG5, BAG6, BAIAP2, BANF1, BANP, BAP1, BAP18, BATF3, BAZ1B, BAZ2B, BBLN, BBS1, BBS2, BBS7, BCAM, BCAP29, BCAR3, BCAS2, BCAS3, BCKDHA, BCL10,
BCL2L1, BCL2L11, BCL2L13, BCL2L2, BCL6B, BCS1L, BDP1, BECN1, BEND3, BEND4, BEND6, BET1, BET1L, BICD2, BICRAL, BIN3, BIRC6, BKGD, BLCAP, BLOC1S5, BLOC1S5-TXNDC5, BLOC1S6, BLTP1, BLVRA, BMAL1,
BMF, BMPR2, BMS1, BNIP1, BNIPL, BOD1, BOD1L1, BORCS7, BORCS7-ASMT, BPGM, BPNT1, BPNT2, BPTF, BRAF, BRAP, BRCA1, BRCA2, BRD10, BRD2, BRD4, BRD8, BRF2, BRI3, BRINP3, BRIP1,
BRIX1, BRMS1, BROX, BRPF1, BRWD1, BSDC1, BTAF1, BTBD19, BTF3, BTG1, BTRC, BUB3, BUD23, BYSL, C11orf65, C11orf71, C12orf76, C14orf93, C15orf40, C15orf61, C17orf75, C18orf32, C19orf25, C19orf38, C19orf48P,
C1D, C1orf35, C1orf52, C1orf74, C1RL, C2, C21orf58, C22orf23, C2CD3, C2CD5, C2orf42, C2orf69, C2orf76, C3orf38, C4orf36, C4orf46, C5orf15, C5orf63, C6orf120, C6orf47, C6orf52, C6orf62, C6orf89, C7orf25, C8orf33,
C8orf44, C9, C9orf43, C9orf72, C9orf78, C9orf85, CA11, CAAP1, CAB39, CAB39L, CABP1, CACNA1D, CACNA1I, CACTIN, CACYBP, CALM1, CALM2, CALM3, CALU, CAMKK2, CAMKMT, CAMLG, CAND1, CAND2, CANX,
CAP1, CAPN10, CAPN15, CAPN2, CAPN3, CAPRIN2, CAPS2, CAPZA1, CAPZA2, CARD6, CARF, CARHSP1, CASKIN2, CASP6, CAST, CATSPERD, CATSPERG, CBLL1, CBR4, CCAR1, CCAR2, CCDC102B, CCDC107, CCDC124, CCDC127,
CCDC14, CCDC150, CCDC157, CCDC171, CCDC174, CCDC18, CCDC191, CCDC22, CCDC30, CCDC47, CCDC59, CCDC66, CCDC69, CCDC7, CCDC77, CCDC80, CCDC86, CCDC88A, CCDC88C, CCDC9, CCDC90B, CCDC91, CCDC97, CCHCR1, CCNA2,
CCNB1, CCNB2, CCNC, CCNG1, CCNG2, CCNH, CCNI, CCNK, CCNL1, CCNL2, CCNT1, CCNT2, CCP110, CCPG1, CCT3, CCT4, CCT5, CCT6B, CCT7, CD163L1, CD1B, CD2BP2, CD320, CD33, CD46,
CDADC1, CDC123, CDC14A, CDC23, CDC25B, CDC26, CDC27, CDC37L1, CDC42BPA, CDC42BPB, CDC42EP3, CDC42SE1, CDC50A, CDC6, CDC73, CDCA2, CDCA3, CDCA5, CDCA8, CDH12, CDH3, CDHR2, CDIN1, CDK1, CDK11A,
CDK11B, CDK12, CDK13, CDK17, CDK18, CDK19, CDK2AP2, CDK5, CDK5RAP1, CDK5RAP2, CDK7, CDKL3, CDKL4, CDKN2C, CDR2, CDS1, CEACAM7, CEBPZ, CELF1, CENPBD1P, CENPF, CENPK, CENPL, CENPP, CENPQ,
CENPV, CENPW, CEP104, CEP112, CEP120, CEP128, CEP162, CEP164, CEP170, CEP192, CEP20, CEP290, CEP350, CEP44, CEP57, CEP57L1, CEP70, CEP76, CEP95, CERCAM, CERS6, CFAP20, CFAP20DC, CFAP210, CFAP263,
CFAP410, CFAP418, CFAP54, CFAP61, CFAP68, CFAP96, CFAP99, CFDP1, CFL1, CFLAR, CGGBP1, CHAF1B, CHCHD1, CHCHD4, CHD1L, CHD2, CHD3, CHD9, CHEK1, CHEK2, CHERP, CHIC1, CHKB, CHLSN, CHMP1A,
CHMP1B, CHMP2A, CHMP4A, CHMP4B, CHMP4C, CHMP6, CHMP7, CHN1, CHP1, CHPT1, CHRNB1, CHST3, CIAO1, CIAO2A, CIAO3, CIAPIN1, CIART, CIITA, CIMIP5, CIMIP6, CIPC, CIRBP, CISD2, CITED2, CKS1B,
CKS2, CLASP1, CLCF1, CLCN3, CLDN10, CLDN12, CLDND1, CLHC1, CLIC1, CLINT1, CLIP4, CLK2, CLK3, CLN5, CLNS1A, CLOCK, CLPB, CLPP, CLPTM1L, CLTA, CLTC, CLU, CMBL, CMSS1, CMTR1,
CNBD2, CNBP, CNIH3, CNOT1, CNOT11, CNOT2, CNOT4, CNOT7, CNP, CNPPD1, CNPY3, CNPY4, CNST, CNTD1, CNTRL, COA1, COA3, COA4, COA5, COA6, COA7, COA8, COASY, COG2, COG3,
COG4, COG5, COG8, COL1A1, COL3A1, COL8A1, COLGALT1, COMMD1, COMMD10, COMMD2, COMMD3, COMMD3-BMI1, COMMD4, COMMD5, COMMD6, COMMD9, COMTD1, COP1, COPA, COPE, COPG1, COPS2, COPS3, COPS4, COPS5,
COPS6, COPS7B, COPS8, COPS9, COQ10B, COQ3, COQ6, COQ7, COQ8A, COQ9, CORO1C, CORO6, CORO7, COX10, COX15, COX16, COX18, COX20, COX4I1, COX5A, COX7A2, COX7A2L, COX7C, COX8A, CPAP,
CPEB3, CPEB4, CPSF2, CPSF6, CRADD, CRAMP1, CRBN, CREB3, CREBZF, CRELD2, CREM, CRIPT, CRKL, CRLS1, CRNKL1, CRTAP, CRYBG1, CS, CSNK1D, CSNK1G2, CSNK1G3, CSRP1, CSTA, CSTF1, CSTF3,
CSTPP1, CTBP2, CTCF, CTDNEP1, CTDP1, CTDSP2, CTDSPL2, CTIF, CTNNA1, CTNNBL1, CTPS1, CTSA, CTU2, CUEDC2, CUL4A, CUTC, CUX1, CWC15, CWC22, CWC25, CWC27, CWF19L1, CXCL2, CYB561, CYB561A3,
CYB561D1, CYB561D2, CYB5D1, CYB5D2, CYB5R4, CYBC1, CYC1, CYCS, CYP1B1, CYP26B1, CYP27B1, CYP2R1, CYP46A1, CYP4V2, CYP51A1, CYRIB, CYTH2, CZIB, DAB1, DAB2, DACH2, DALRD3, DAND5, DAP3, DAPK1,
DAPP1, DARS2, DAW1, DBI, DBNDD1, DCAF1, DCAF11, DCAF13, DCAF17, DCAF6, DCAF7, DCAF8, DCAKD, DCLK2, DCLRE1A, DCLRE1B, DCLRE1C, DCP1A, DCPH1, DCPS, DCTN1, DCTN2, DCTN3, DCTN6, DCTPP1,
DCUN1D1, DCUN1D2, DCUN1D4, DDB1, DDB2, DDHD1, DDHD2, DDIAS, DDX1, DDX10, DDX18, DDX19A, DDX19B, DDX21, DDX23, DDX25, DDX27, DDX31, DDX41, DDX42, DDX46, DDX49, DDX5, DDX51, DDX55,
DDX59, DDX60, DECR1, DEDD, DEGS1, DELE1, DENND1B, DENND3, DENND4B, DENND5B, DENR, DEPDC1B, DEPDC4, DERA, DERL2, DFFB, DGAT2, DGCR6L, DGCR8, DGKA, DGLUCY, DGUOK, DHCR24, DHDDS, DHFR2,
DHRS1, DHRS12, DHRSX, DHX29, DHX33, DHX38, DHX40, DHX57, DHX8, DIABLO, DIAPH1, DIAPH3, DIMT1, DIP2A, DIP2B, DIPK2B, DIS3, DISP1, DISP3, DKK1, DLD, DLGAP5, DLL1, DLST, DMAC2,
DMAC2L, DMAP1, DMC1, DMPK, DMTF1, DMWD, DMXL1, DNA2, DNAAF10, DNAAF11, DNAAF19, DNAAF6, DNAI4, DNAJA3, DNAJB11, DNAJB12, DNAJB4, DNAJC10, DNAJC11, DNAJC17, DNAJC19, DNAJC2, DNAJC24, DNAJC25, DNAJC25-GNG10,
DNAJC27, DNAJC3, DNAJC30, DNAJC7, DNAJC9, DNASE1L3, DNLZ, DNM1, DNTTIP1, DNTTIP2, DOCK9, DOHH, DORIP1, DPF3, DPH3, DPH5, DPH6, DPM2, DPP9, DPY19L4, DPY30, DRC4, DSCC1, DSE, DSG3,
DST, DSTYK, DTWD1, DTWD2, DTYMK, DUS2, DUS3L, DUS4L, DUSP10, DUSP12, DUSP23, DUSP28, DUSP5, DUSP6, DXO, DYNC1H1, DYNC2I1, DYNC2I2, DYNC2LI1, DYNLL1, DYNLT2, DYNLT2B, DYRK1A, DYRK4, DZANK1,
E2F3, E2F4, E2F6, E4F1, EAF2, EBAG9, ECD, ECE1, ECHDC1, ECHDC2, EDC3, EDF1, EEA1, EED, EEF1AKMT2, EEF1AKMT3, EEF1B2, EEF1E1, EEF2, EEFSEC, EFCAB14, EFCAB6, EFCAB7, EFHB, EFHC1,
EFHD1, EFTUD2, EGLN1, EGR1, EGR2, EHBP1, EHD2, EHHADH, EHMT1, EHMT2, EID1, EIF1AD, EIF1AX, EIF1B, EIF2A, EIF2B1, EIF2B3, EIF2B4, EIF2B5, EIF2D, EIF2S2, EIF2S3, EIF3B, EIF3D, EIF3E,
EIF3F, EIF3G, EIF3H, EIF3K, EIF4A2, EIF4A3, EIF4B, EIF4E, EIF4E2, EIF4ENIF1, EIF4G3, EIF5, ELANE, ELAVL1, ELAVL2, ELF1, ELF3, ELK1, ELMO1, ELMOD2, ELOC, ELP1, ELP3, ELP5, EMC1,
EMC2, EMC3, EMC4, EMC7, EMC8, EMC9, EME1, EME2, EMG1, EML2, EMP3, EMSY, ENDOV, ENKUR, ENPP3, ENTPD4, ENTR1, ENY2, EP400, EPB41L5, EPGN, EPHA2, EPHB1, EPM2A, EPM2AIP1,
EPN1, EPN2, EPRS1, ERAL1, ERBB3, ERBIN, ERC1, ERCC1, ERCC5, ERCC6L2, ERF, ERG28, ERGIC2, ERH, ERI1, ERI2, ERLIN2, ERMARD, ERMP1, ERV3-1, ERVK3-1, ESR2, ESRP1, ESRRA, ESS2,
ESYT2, ESYT3, ETF1, ETFBKMT, ETFDH, ETV3, ETV6, EWSR1, EXD1, EXD2, EXO1, EXOC1, EXOSC2, EXOSC3, EXOSC4, EXOSC5, EXOSC7, EXOSC8, EXOSC9, EXTL2, EYS, EZH1, EZH2, F11R, F8,
FAABTP, FAAH2, FAAP100, FAAP20, FADS2, FAF1, FAHD1, FAHD2A, FAM107B, FAM114A2, FAM117B, FAM120B, FAM131A, FAM133B, FAM135A, FAM13A, FAM13B, FAM149B1, FAM161A, FAM161B, FAM162A, FAM174A, FAM174C, FAM177A1, FAM187A,
FAM193B, FAM216A, FAM222B, FAM227B, FAM228B, FAM237B, FAM24B, FAM76B, FAM81A, FAM8A1, FAN1, FANCA, FANCC, FANCD2, FAR1, FARS2, FARSA, FARSB, FAS, FASN, FASTKD1, FASTKD2, FASTKD4, FAU, FBF1,
FBN2, FBXL12, FBXL18, FBXL19, FBXL2, FBXL9P, FBXO15, FBXO16, FBXO22, FBXO24, FBXO28, FBXO31, FBXO36, FBXO38, FBXO4, FBXO42, FBXO45, FBXO5, FBXO8, FBXW2, FBXW7, FBXW9, FCF1, FCRL1, FCRL3,
FCRL4, FCRLA, FCSK, FDFT1, FDPS, FDXACB1, FDXR, FEM1A, FEN1, FERMT1, FERRY3, FETUB, FEZ2, FGD4, FGF1, FGF18, FGF6, FGFR1OP2, FHIT, FHL2, FIBP, FIP1L1, FITM2, FIZ1, FKBP15,
FKBP2, FKBP3, FLAD1, FLT3LG, FLVCR1, FMC1, FMNL2, FMO1, FMO5, FN3KRP, FNDC3A, FNIP1, FNTB, FOXA1, FOXA3, FOXJ3, FOXM1, FOXP1, FOXRED1, FRA10AC1, FRG1, FRS2, FRS3, FRY, FSCN1,
FSTL3, FTCD, FTO, FTSJ1, FTSJ3, FUNDC2, FUS, FXR1, FYRD1, FZD1, FZR1, G2E3, G3BP2, G6PC3, GAB2, GABARAP, GABARAPL2, GABPB1, GABPB2, GAK, GALK2, GALNS, GALNT10, GAN, GAR1,
GARIN1B, GARS1, GART, GAS7, GATAD2A, GATB, GATC, GBA1, GBP2, GCAT, GCC1, GCC2, GCDH, GCN1, GDA, GDF9, GDPGP1, GEMIN2, GEMIN5, GEMIN6, GEMIN7, GEMIN8, GET1, GET3, GFI1B,
GFM1, GFM2, GFPT2, GGA3, GGCX, GGPS1, GHITM, GID4, GIN1, GIT2, GK5, GLB1, GLB1L, GLCCI1, GLI1, GLIPR1L1, GLOD4, GLT8D1, GLT8D2, GLUL, GLYATL1, GLYCTK, GMCL1, GMEB2, GMFB,
GMPPB, GMPR2, GNAI2, GNAI3, GNAL, GNAS, GNE, GNG4, GNL1, GOLGA1, GOLGA3, GOLGA8B, GOLGB1, GOLM2, GOLT1B, GON7, GORAB, GORASP2, GOSR2, GOT1, GOT2, GPALPP1, GPAM, GPATCH3, GPBP1L1,
GPC5, GPD1L, GPER1, GPHN, GPHRA, GPHRB, GPKOW, GPN2, GPN3, GPNMB, GPR3, GPR39, GPSM3, GPT2, GPX8, GRAMD1C, GRAMD2B, GRIA1, GRK6, GRPEL1, GRSF1, GRWD1, GSAP, GSDMC, GSDMD,
GSE1, GSK3B, GSKIP, GSPT1, GSTCD, GSTO2, GSTZ1, GTF2A2, GTF2B, GTF2E1, GTF2F1, GTF2H1, GTF2H2C, GTF2H3, GTF2H4, GTF2I, GTF3C1, GTF3C2, GTF3C3, GTF3C5, GTF3C6, GTPBP1, GTPBP10, GTPBP4, GTPBP6,
GTPBP8, GUCD1, GUF1, GUK1, GULP1, GUSB, GVQW3, GXYLT1, GZF1, H1-2, H2AC11, H2AC12, H2AC21, H2AC4, H2AX, H2BC12, H2BC4, H3-3A, H3C1, H4C1, HACD3, HACL1, HADHA, HADHB, HAGH,
HARS1, HARS2, HASPIN, HAT1, HAUS2, HAUS5, HAUS7, HBP1, HBS1L, HDAC4, HDAC6, HDAC8, HDGF, HDGFL2, HDHD2, HDHD5, HEATR5A, HECTD1, HECTD2, HECTD3, HELQ, HELZ, HEMK1, HEMK2, HERC5,
HERPUD1, HES4, HEXIM1, HGH1, HGS, HIBCH, HIKESHI, HINT1, HINT3, HIRA, HIRIP3, HIVEP1, HIVEP3, HJV, HLA-DMA, HLTF, HMBS, HMG20A, HMGA2, HMGB1, HMGCL, HMGN2, HMGN3, HMGN4, HMGXB3,
HNRNPA0, HNRNPA3, HNRNPAB, HNRNPF, HNRNPH1, HNRNPH2, HNRNPH3, HNRNPL, HNRNPU, HOATZ, HOMER1, HOMER2, HOXA1, HP1BP3, HPS4, HPS5, HPS6, HRAS, HRK, HS2ST1, HS3ST1, HS3ST3A1, HSCB, HSD11B1L, HSD17B11,
HSD17B12, HSD17B4, HSD17B6, HSF2BP, HSP90AB1, HSPA4L, HSPA6, HSPA9, HSPB1, HSPB6, HSPD1, HSPE1, HSPE1-MOB4, HTATSF1, HTD2, HTR5A, HTRA2, HUNK, HUS1, HYCC2, IARS1, ICA1L, ICE1, ICE2, IDE,
IDH1, IDH3B, IER5, IFI16, IFI27L1, IFNAR1, IFRD1, IFRD2, IFT140, IFT172, IFT22, IFT38, IFT46, IFT56, IFT70B, IFT74, IFT80, IFTAP, IGHMBP2, IGKV1OR2-108, IKBKE, IKBKG, IL15RA, IL17D, IL17RD,
IL18, IL18R1, IL23A, IL5, ILF2, ILF3, IMMT, IMPA1, ING4, ING5, INIP, INKA2, INO80B, INO80B-WBP1, INO80C, INO80D, INO80E, INPP1, INPP5K, INPPL1, INSIG2, INSR, INSYN2B, INTS1, INTS10,
INTS12, INTS13, INTS14, INTS2, INTS3, INTS5, INTS6, INTS7, INTS8, INTU, IP6K2, IPO11, IPO4, IPPK, IQCB1, IQCC, IQCH, IQSEC1, IRAK1BP1, IRF1, IRF2BP1, IRGQ, ISCU, ISG15, ISG20,
ISG20L2, IST1, ISY1, ITGA10, ITGAE, ITGAV, ITGB3BP, ITK, ITPKB, ITPR1, ITPR2, ITPRIP, JADE2, JAGN1, JAK2, JAML, JARID2, JMJD6, JOSD2, JTB, JUP, KANSL2, KARS1, KAT14, KAT5,
KAT6A, KAT6B, KAT8, KATNIP, KBTBD4, KBTBD6, KCMF1, KCNJ11, KCNJ13, KCNK5, KCNS3, KCTD10, KCTD11, KCTD16, KCTD2, KCTD3, KCTD4, KCTD9, KDELR3, KDF1, KDM1A, KDM3A, KDM3B, KDM4A, KDM4C,
KDM4D, KDM5A, KDM5C, KDM8, KDSR, KHDC4, KIAA0319L, KIAA0586, KIAA0825, KIAA1143, KIAA1586, KIAA1958, KICS2, KIF11, KIF14, KIF15, KIF20A, KIF20B, KIF22, KIF2A, KIF3B, KIF5B, KIF9, KIFAP3, KIFBP,
KIFC1, KIFC2, KLC1, KLC2, KLC4, KLF4, KLF5, KLF7, KLHDC2, KLHDC3, KLHDC4, KLHDC9, KLHL12, KLHL18, KLHL20, KLHL22, KLHL23, KLHL24, KLHL26, KLHL7, KMO, KMT2A, KMT2B, KMT2D, KMT5A,
KMT5B, KNL1, KNTC1, KPNA4, KPTN, KRABD3, KRR1, KRT10, KRT10-AS1, KRT17, KRT8, KRTAP1-3, KYAT1, KYAT3, LAD1, LAMA3, LAMB1, LAMB2, LAMB3, LAMC1, LAMP1, LAMTOR3, LAMTOR5, LAP3, LAPTM4A,
LARP1, LARP7, LARS1, LARS2, LAS1L, LASP1, LBHD1, LCAT, LCE1B, LCE3D, LCLAT1, LCMT1, LCORL, LDAH, LDHA, LDHB, LDLRAD4, LEMD2, LEMD3, LENG8, LEO1, LEPROTL1, LETMD1, LGALS3BP, LGALS8,
LHPP, LIAS, LIG4, LIMA1, LIN54, LIN7C, LINS1, LIPT2, LMAN2, LMBR1, LMBR1L, LMF2, LMNA, LMNB1, LMTK2, LNP1, LNPEP, LOC102724594, LOC645967, LONP1, LONP2, LORICRIN, LPAR2, LPCAT2, LPCAT3,
LPCAT4, LPIN3, LPXN, LRATD1, LRCH4, LRP12, LRP2BP, LRP6, LRRC14, LRRC27, LRRC28, LRRC40, LRRC47, LRRC49, LRRC57, LRRC59, LRRC8A, LRRC8C, LRRCC1, LRRD1, LRRFIP2, LRRK1, LSG1, LSM11, LSM14A,
LSM2, LSM4, LSM5, LSM8, LTAP1, LTB4R, LTBP1, LTBP3, LTBP4, LTBR, LTO1, LTV1, LUC7L2, LUC7L3, LYPD6, LYRM2, LYRM4, LYRM7, LYSMD1, LYST, LZIC, MACF1, MACROH2A1, MAD1L1, MAD2L2,
MADCAM1, MAF1, MAFF, MAFG, MAGOH, MAGOHB, MAGT1, MAIP1, MAK16, MALSU1, MAN1B1, MAN2A2, MAN2C1, MANF, MAP1LC3B, MAP2K1, MAP3K1, MAP3K10, MAP3K12, MAP3K13, MAP3K5, MAP3K6, MAP3K7, MAP4, MAP4K1,
MAPK14, MAPK1IP1L, MAPK6, MAPK8IP3, MAPK9, MAPKAPK5, MARCHF5, MARCHF6, MARF1, MARK3, MARK4, MARS1, MASP2, MAST1, MAST4, MASTL, MAT2A, MAT2B, MATCAP2, MATR3, MAU2, MAX, MBD5, MBIP, MBLAC1,
MBLAC2, MBTD1, MBTPS2, MC3R, MCAT, MCC, MCCC1, MCEE, MCF2, MCF2L2, MCFD2, MCL1, MCM3, MCM3AP, MCM4, MCM6, MCMBP, MCOLN1, MCPH1, MCRIP2, MCTP2, MCUB, MDC1, MDH1, MDH1B,
MDH2, MDM2, MDM4, MDN1, MDP1, MEA1, MECOM, MECR, MED13, MED15, MED16, MED17, MED18, MED19, MED20, MED21, MED23, MED24, MED26, MED27, MED30, MED4, MED6, MED7, MED9,
MEF2A, MEGF9, MEIS1, MEMO1, MEPCE, MESD, MET, METTL1, METTL13, METTL14, METTL15, METTL17, METTL21C, METTL23, METTL25, METTL25B, METTL26, METTL2B, METTL3, METTL4, METTL5, METTL8, METTL9, MEX3A, MEX3B,
MEX3C, MFAP1, MFAP3, MFF, MFN1, MFN2, MFSD1, MFSD11, MFSD2A, MFSD8, MGA, MGAT1, MGAT4B, MGAT5B, MGST3, MIA3, MIB1, MIB2, MICOS10, MICOS10-NBL1, MICOS13, MICU2, MIDEAS, MIF, MIF4GD,
MIGA2, MIMS1, MINDY1, MINK1, MIPOL1, MIS12, MIS18A, MIS18BP1, MISO1, MISP, MITD1, MIX23, MKI67, MKKS, MKNK2, MKRN2, MKS1, MLH1, MLLT1, MMAB, MMADHC, MMP19, MMUT, MNAT1, MNT,
MNX1, MOB1B, MOB4, MOCS2, MOK, MON2, MORF4L1, MORN2, MOSPD3, MOV10L1, MPC2, MPDU1, MPHOSPH10, MPHOSPH9, MPI, MPLKIP, MPST, MPV17L2, MRE11, MRFAP1, MRM2, MRM3, MRNIP, MROH5, MROH8,
MRPL1, MRPL11, MRPL12, MRPL13, MRPL16, MRPL18, MRPL19, MRPL2, MRPL20, MRPL21, MRPL24, MRPL27, MRPL3, MRPL30, MRPL32, MRPL33, MRPL34, MRPL36, MRPL39, MRPL4, MRPL40, MRPL44, MRPL46, MRPL47, MRPL48,
MRPL49, MRPL50, MRPL52, MRPL54, MRPL55, MRPL9, MRPS10, MRPS11, MRPS14, MRPS15, MRPS17, MRPS18B, MRPS18C, MRPS2, MRPS21, MRPS22, MRPS27, MRPS30, MRPS31, MRPS34, MRPS35, MRPS5, MRPS7, MRRF, MRTFB,
MRTO4, MSH5, MSTO1, MT-CO1, MT-CO3, MT-ND1, MT-ND3, MT-ND4, MT-ND6, MT2A, MT4, MTA1, MTBP, MTERF1, MTERF4, MTF2, MTFR1L, MTFR2, MTG1, MTG2, MTHFD1L, MTHFD2L, MTHFSD, MTIF2, MTLN,
MTMR4, MTMR9, MTO1, MTOR, MTR, MTRES1, MTREX, MTRF1, MTRFR, MTTP, MTX1, MTX2, MUC1, MUL1, MUS81, MUTYH, MVB12A, MVK, MXD3, MXI1, MYBL1, MYC, MYCBP2, MYCBPAP, MYH9,
MYL12A, MYL12B, MYLK3, MYNN, MYO18A, MYO1E, MYO9A, MYO9B, MZF1, MZT2A, MZT2B, N4BP1, N4BP2L1, NAA11, NAA30, NAA35, NAA38, NAA40, NAA50, NAB2, NABP1, NABP2, NACA, NAE1, NAF1,
NAGK, NAGPA, NANP, NAPA, NAPEPLD, NAPG, NARS1, NAT10, NAT14, NBN, NBPF1, NBR1, NCAPD3, NCAPG2, NCAPH2, NCBP2, NCBP2AS2, NCDN, NCEH1, NCK1, NCK2, NCLN, NCOA3, NCOA5, NCOA7
